# Fc-gamma receptor signaling pathway

Organism: Xenopus tropicalis
Source: Gene Ontology annotations
Aspect: biological process
Evidence codes: IBA biological aspect of ancestor

The series of molecular signals initiated by the binding of the Fc portion of immunoglobulin G (IgG) to an Fc-gamma receptor on the surface of a target cell, and ending with the regulation of a downstream cellular process, e.g. transcription. The Fc portion of an immunoglobulin is its C-terminal constant region.

Genes annotated directly (1):
- fcer1g (Fc epsilon receptor Ig): involved in, IBA

Identifier: GO:0038094
Synonyms: Fc-gamma receptor signalling pathway
Parent terms: is a Fc receptor signaling pathway
